# congenital symmetric circumferential skin creases 2

Organism: Homo sapiens
Source: Rat Genome Database disease ontology annotations
Evidence codes: IAGP association of genotype and phenotype

A multiple benign circumferential skin creases on limbs characterized by folding of excess skin, which leads to ringed creases, primarily of the limbs, intellectual disability, cleft palate, and dysmorphic features that has material basis in heterozygous mutation in the MAPRE2 gene on chromosome 18q12.1-q12.2.

Genes annotated directly (1):
- MAPRE2 (microtubule associated protein RP/EB family member 2): IAGP from ClinVar; IAGP from OMIM; IAGP from ClinVar PMID:25741868

Identifier: DOID:0112243
Synonyms: CSCSC2; MAPRE2-related condition
Parent terms: is a autosomal dominant disease; is a multiple benign circumferential skin creases on limbs
